# trehalose catabolic process

Organism: Pseudomonas aeruginosa PAO1
Source: Gene Ontology annotations
Aspect: biological process
Evidence codes: IBA biological aspect of ancestor; IEA electronic annotation

The chemical reactions and pathways resulting in the breakdown of trehalose, a disaccharide that consists of two molecules of glucose and is isomeric with sucrose.

Genes annotated directly (1):
- treA (trehalase): involved in, IEA; IBA

Identifier: GO:0005993
Synonyms: mycose catabolic process; mycose catabolism; mykose catabolic process; mykose catabolism; trehalose breakdown; trehalose catabolism
Parent terms: is a trehalose metabolic process; is a disaccharide catabolic process
